Kareius bicoloratus: curated Gene Ontology annotations
Source: UniProt-GOA
Evidence codes: ISS sequence or structural similarity

mitochondrial inner membrane (cellular component, GO:0005743)
- mt-cyb (Cytochrome b): located in, ISS
